Organism: Homo sapiens
Source: MSigDB 2026.2.Hs, GO biological process

Members (16):
- CNP (2',3'-cyclic nucleotide 3' phosphodiesterase)
- ABCD1 (ATP binding cassette subfamily D member 1)
- DEGS1 (delta 4-desaturase, sphingolipid 1)
- NDRG1 (N-myc downstream regulated 1)
- ABCD2 (ATP binding cassette subfamily D member 2)
- PRX (periaxin)
- PTEN (phosphatase and tensin homolog)
- CLU (clusterin)
- FA2H (fatty acid 2-hydroxylase)
- PLEC (plectin)
- CXCR4 (C-X-C motif chemokine receptor 4)
- MIR26A1 (microRNA 26a-1)
- MYRF (myelin regulatory factor)
- EPB41L3 (erythrocyte membrane protein band 4.1 like 3)
- PALS1 (protein associated with LIN7 1, MAGUK p55 family member)
- SOD1 (superoxide dismutase 1)

Gene set: GOBP_MYELIN_MAINTENANCE
myelin maintenance
Exact source: GO:0043217
